# GOBP_AMP_CATABOLIC_PROCESS

Organism: Mus musculus
Source: MSigDB 2026.2.Mm, GO biological process

AMP catabolic process

Members (10):
Ampd3, Xdh, Nt5c1a, Urad, Nt5e, Nt5c1b, Uox, Ada, Urah, Pnp

Exact source: GO:0006196
